microRNA set: regulation of exocytosis (GO:0017157)
Species: Homo sapiens
Database: miEAA, GO Annotations indirect mature

microRNAs (600):
hsa-let-7a-5p, hsa-let-7b-5p, hsa-let-7c-5p, hsa-let-7d-5p, hsa-let-7e-5p, hsa-let-7f-5p, hsa-let-7g-5p, hsa-let-7i-5p, hsa-miR-1-3p, hsa-miR-1-5p, hsa-miR-100-5p, hsa-miR-101-3p, hsa-miR-103a-2-5p, hsa-miR-103a-3p, hsa-miR-106a-5p, hsa-miR-106b-5p, hsa-miR-1207-5p, hsa-miR-122-3p, hsa-miR-1236-3p, hsa-miR-1238-3p, hsa-miR-124-3p, hsa-miR-1245a, hsa-miR-1247-3p, hsa-miR-1249-5p, hsa-miR-1250-3p,
hsa-miR-1252-3p, hsa-miR-1252-5p, hsa-miR-125a-5p, hsa-miR-125b-5p, hsa-miR-1262, hsa-miR-1263, hsa-miR-127-5p, hsa-miR-1271-3p, hsa-miR-1273h-3p, hsa-miR-1273h-5p, hsa-miR-1277-5p, hsa-miR-128-1-5p, hsa-miR-128-2-5p, hsa-miR-128-3p, hsa-miR-129-5p, hsa-miR-1293, hsa-miR-1298-3p, hsa-miR-1304-3p, hsa-miR-1306-5p, hsa-miR-1307-3p, hsa-miR-130b-3p, hsa-miR-1321, hsa-miR-136-5p, hsa-miR-140-5p, hsa-miR-141-3p,
hsa-miR-143-3p, hsa-miR-143-5p, hsa-miR-1468-3p, hsa-miR-146a-3p, hsa-miR-146b-3p, hsa-miR-148a-3p, hsa-miR-148b-3p, hsa-miR-149-3p, hsa-miR-150-3p, hsa-miR-150-5p, hsa-miR-152-3p, hsa-miR-153-5p, hsa-miR-155-3p, hsa-miR-155-5p, hsa-miR-15a-5p, hsa-miR-15b-5p, hsa-miR-16-5p, hsa-miR-17-3p, hsa-miR-17-5p, hsa-miR-181a-5p, hsa-miR-181b-5p, hsa-miR-181c-5p, hsa-miR-181d-5p, hsa-miR-1825, hsa-miR-1827,
hsa-miR-186-3p, hsa-miR-186-5p, hsa-miR-18a-3p, hsa-miR-1909-5p, hsa-miR-190a-3p, hsa-miR-1911-3p, hsa-miR-192-5p, hsa-miR-193b-3p, hsa-miR-193b-5p, hsa-miR-195-5p, hsa-miR-196a-5p, hsa-miR-197-3p, hsa-miR-1972, hsa-miR-1976, hsa-miR-199a-5p, hsa-miR-19a-3p, hsa-miR-19b-3p, hsa-miR-200a-3p, hsa-miR-200b-3p, hsa-miR-202-3p, hsa-miR-203b-5p, hsa-miR-204-3p, hsa-miR-205-5p, hsa-miR-206, hsa-miR-208a-5p,
hsa-miR-208b-5p, hsa-miR-20a-5p, hsa-miR-20b-5p, hsa-miR-21-5p, hsa-miR-2116-3p, hsa-miR-212-5p, hsa-miR-214-5p, hsa-miR-215-5p, hsa-miR-218-5p, hsa-miR-22-3p, hsa-miR-221-5p, hsa-miR-223-3p, hsa-miR-223-5p, hsa-miR-2276-3p, hsa-miR-2276-5p, hsa-miR-2277-5p, hsa-miR-2355-3p, hsa-miR-23a-3p, hsa-miR-24-3p, hsa-miR-25-3p, hsa-miR-25-5p, hsa-miR-26b-5p, hsa-miR-27b-3p, hsa-miR-2861, hsa-miR-298,
hsa-miR-299-5p, hsa-miR-301a-5p, hsa-miR-301b-5p, hsa-miR-302a-3p, hsa-miR-302b-3p, hsa-miR-302c-3p, hsa-miR-302d-3p, hsa-miR-302e, hsa-miR-3065-3p, hsa-miR-30a-5p, hsa-miR-30b-3p, hsa-miR-3116, hsa-miR-3124-3p, hsa-miR-3126-3p, hsa-miR-3129-3p, hsa-miR-3130-3p, hsa-miR-3141, hsa-miR-3143, hsa-miR-3149, hsa-miR-3150b-3p, hsa-miR-3153, hsa-miR-3161, hsa-miR-3162-5p, hsa-miR-3163, hsa-miR-3170,
hsa-miR-3173-5p, hsa-miR-3178, hsa-miR-3183, hsa-miR-3187-3p, hsa-miR-3189-3p, hsa-miR-3190-5p, hsa-miR-3192-5p, hsa-miR-3194-3p, hsa-miR-3194-5p, hsa-miR-32-5p, hsa-miR-320a-3p, hsa-miR-335-3p, hsa-miR-335-5p, hsa-miR-345-3p, hsa-miR-34a-5p, hsa-miR-34c-5p, hsa-miR-3529-3p, hsa-miR-3609, hsa-miR-361-5p, hsa-miR-3614-5p, hsa-miR-3616-5p, hsa-miR-3617-5p, hsa-miR-3621, hsa-miR-3622a-3p, hsa-miR-3622b-3p,
hsa-miR-363-3p, hsa-miR-363-5p, hsa-miR-3663-5p, hsa-miR-367-3p, hsa-miR-3678-3p, hsa-miR-3685, hsa-miR-3689a-3p, hsa-miR-3689a-5p, hsa-miR-3689b-3p, hsa-miR-3689b-5p, hsa-miR-3689c, hsa-miR-3689d, hsa-miR-3689e, hsa-miR-3689f, hsa-miR-369-3p, hsa-miR-3692-3p, hsa-miR-370-3p, hsa-miR-371a-5p, hsa-miR-371b-3p, hsa-miR-371b-5p, hsa-miR-372-3p, hsa-miR-372-5p, hsa-miR-373-3p, hsa-miR-373-5p, hsa-miR-374a-5p,
hsa-miR-374b-5p, hsa-miR-374c-3p, hsa-miR-375-3p, hsa-miR-376a-3p, hsa-miR-376b-3p, hsa-miR-377-5p, hsa-miR-378j, hsa-miR-383-5p, hsa-miR-3921, hsa-miR-3926, hsa-miR-3929, hsa-miR-3937, hsa-miR-3960, hsa-miR-3973, hsa-miR-3978, hsa-miR-410-3p, hsa-miR-411-5p, hsa-miR-421, hsa-miR-4252, hsa-miR-4262, hsa-miR-4263, hsa-miR-4279, hsa-miR-4284, hsa-miR-4290, hsa-miR-4308,
hsa-miR-4314, hsa-miR-4319, hsa-miR-4327, hsa-miR-4423-5p, hsa-miR-4427, hsa-miR-4428, hsa-miR-4433a-3p, hsa-miR-4433b-3p, hsa-miR-4435, hsa-miR-4436b-5p, hsa-miR-4455, hsa-miR-4458, hsa-miR-4460, hsa-miR-4464, hsa-miR-4466, hsa-miR-4467, hsa-miR-4469, hsa-miR-4478, hsa-miR-4481, hsa-miR-4483, hsa-miR-4496, hsa-miR-449a, hsa-miR-449b-5p, hsa-miR-4500, hsa-miR-4504,
hsa-miR-4505, hsa-miR-450b-3p, hsa-miR-4510, hsa-miR-4514, hsa-miR-452-3p, hsa-miR-452-5p, hsa-miR-4524b-3p, hsa-miR-4537, hsa-miR-455-3p, hsa-miR-4633-3p, hsa-miR-4633-5p, hsa-miR-4638-5p, hsa-miR-4639-3p, hsa-miR-4646-3p, hsa-miR-4646-5p, hsa-miR-4650-5p, hsa-miR-4653-5p, hsa-miR-4678, hsa-miR-4680-3p, hsa-miR-4691-5p, hsa-miR-4692, hsa-miR-4699-3p, hsa-miR-4701-3p, hsa-miR-4701-5p, hsa-miR-4704-5p,
hsa-miR-4713-3p, hsa-miR-4713-5p, hsa-miR-4716-5p, hsa-miR-4720-3p, hsa-miR-4722-3p, hsa-miR-4722-5p, hsa-miR-4723-3p, hsa-miR-4727-3p, hsa-miR-4728-5p, hsa-miR-4731-3p, hsa-miR-4731-5p, hsa-miR-4732-3p, hsa-miR-4733-3p, hsa-miR-4735-5p, hsa-miR-4739, hsa-miR-4740-3p, hsa-miR-4742-3p, hsa-miR-4745-5p, hsa-miR-4748, hsa-miR-4756-5p, hsa-miR-4763-3p, hsa-miR-4763-5p, hsa-miR-4767, hsa-miR-4768-3p, hsa-miR-4768-5p,
hsa-miR-4770, hsa-miR-4772-5p, hsa-miR-4775, hsa-miR-4782-5p, hsa-miR-4784, hsa-miR-4787-5p, hsa-miR-4793-3p, hsa-miR-4795-5p, hsa-miR-4796-3p, hsa-miR-4801, hsa-miR-4804-3p, hsa-miR-483-3p, hsa-miR-485-5p, hsa-miR-487a-3p, hsa-miR-490-3p, hsa-miR-491-3p, hsa-miR-493-5p, hsa-miR-495-3p, hsa-miR-500a-3p, hsa-miR-5011-5p, hsa-miR-502-5p, hsa-miR-504-3p, hsa-miR-508-5p, hsa-miR-5089-5p, hsa-miR-512-3p,
hsa-miR-5186, hsa-miR-5187-3p, hsa-miR-518a-5p, hsa-miR-518c-5p, hsa-miR-5193, hsa-miR-5196-3p, hsa-miR-5197-3p, hsa-miR-519a-3p, hsa-miR-519b-3p, hsa-miR-519c-3p, hsa-miR-519d-3p, hsa-miR-520a-3p, hsa-miR-520b-3p, hsa-miR-520c-3p, hsa-miR-520d-3p, hsa-miR-520e-3p, hsa-miR-520f-3p, hsa-miR-520g-3p, hsa-miR-520h, hsa-miR-526b-3p, hsa-miR-527, hsa-miR-532-3p, hsa-miR-532-5p, hsa-miR-542-3p, hsa-miR-543,
hsa-miR-544a, hsa-miR-548a-3p, hsa-miR-548a-5p, hsa-miR-548aa, hsa-miR-548ab, hsa-miR-548ac, hsa-miR-548ad-5p, hsa-miR-548ae-3p, hsa-miR-548ae-5p, hsa-miR-548ah-3p, hsa-miR-548ah-5p, hsa-miR-548aj-3p, hsa-miR-548aj-5p, hsa-miR-548ak, hsa-miR-548am-3p, hsa-miR-548am-5p, hsa-miR-548ap-3p, hsa-miR-548ap-5p, hsa-miR-548aq-3p, hsa-miR-548aq-5p, hsa-miR-548ar-3p, hsa-miR-548ar-5p, hsa-miR-548as-5p, hsa-miR-548au-3p, hsa-miR-548au-5p,
hsa-miR-548aw, hsa-miR-548ay-5p, hsa-miR-548az-3p, hsa-miR-548b-5p, hsa-miR-548bb-3p, hsa-miR-548bb-5p, hsa-miR-548c-3p, hsa-miR-548c-5p, hsa-miR-548d-3p, hsa-miR-548d-5p, hsa-miR-548e-3p, hsa-miR-548f-3p, hsa-miR-548f-5p, hsa-miR-548g-5p, hsa-miR-548h-3p, hsa-miR-548h-5p, hsa-miR-548i, hsa-miR-548j-3p, hsa-miR-548j-5p, hsa-miR-548o-5p, hsa-miR-548q, hsa-miR-548s, hsa-miR-548t-3p, hsa-miR-548w, hsa-miR-548x-3p,
hsa-miR-548x-5p, hsa-miR-548y, hsa-miR-548z, hsa-miR-549a-3p, hsa-miR-550a-3-5p, hsa-miR-550a-5p, hsa-miR-5579-3p, hsa-miR-5582-3p, hsa-miR-5583-5p, hsa-miR-5587-3p, hsa-miR-5587-5p, hsa-miR-5588-3p, hsa-miR-5589-5p, hsa-miR-559, hsa-miR-564, hsa-miR-5680, hsa-miR-5683, hsa-miR-5684, hsa-miR-5688, hsa-miR-5690, hsa-miR-5691, hsa-miR-5706, hsa-miR-573, hsa-miR-574-3p, hsa-miR-574-5p,
hsa-miR-576-5p, hsa-miR-5787, hsa-miR-582-5p, hsa-miR-588, hsa-miR-590-3p, hsa-miR-603, hsa-miR-6077, hsa-miR-6083, hsa-miR-6086, hsa-miR-6088, hsa-miR-610, hsa-miR-6127, hsa-miR-6129, hsa-miR-6130, hsa-miR-6132, hsa-miR-6133, hsa-miR-6134, hsa-miR-615-3p, hsa-miR-616-5p, hsa-miR-618, hsa-miR-619-5p, hsa-miR-629-5p, hsa-miR-633, hsa-miR-638, hsa-miR-641,
hsa-miR-642a-5p, hsa-miR-648, hsa-miR-6499-5p, hsa-miR-6500-3p, hsa-miR-6500-5p, hsa-miR-6501-5p, hsa-miR-6504-3p, hsa-miR-6506-5p, hsa-miR-6509-3p, hsa-miR-651-3p, hsa-miR-6511b-5p, hsa-miR-6512-3p, hsa-miR-6514-3p, hsa-miR-6515-3p, hsa-miR-6516-3p, hsa-miR-6516-5p, hsa-miR-652-3p, hsa-miR-658, hsa-miR-660-3p, hsa-miR-661, hsa-miR-665, hsa-miR-670-3p, hsa-miR-670-5p, hsa-miR-6718-5p, hsa-miR-6720-5p,
hsa-miR-6721-5p, hsa-miR-6727-3p, hsa-miR-6728-3p, hsa-miR-6731-5p, hsa-miR-6733-5p, hsa-miR-6736-5p, hsa-miR-6739-5p, hsa-miR-6741-3p, hsa-miR-6742-3p, hsa-miR-6745, hsa-miR-6746-5p, hsa-miR-6747-3p, hsa-miR-6748-5p, hsa-miR-6749-3p, hsa-miR-6749-5p, hsa-miR-675-5p, hsa-miR-6751-5p, hsa-miR-6752-5p, hsa-miR-6756-5p, hsa-miR-676-3p, hsa-miR-6760-5p, hsa-miR-6765-3p, hsa-miR-6766-5p, hsa-miR-6767-3p, hsa-miR-6769b-3p,
hsa-miR-6771-5p, hsa-miR-6776-5p, hsa-miR-6778-3p, hsa-miR-6779-5p, hsa-miR-6780a-3p, hsa-miR-6780a-5p, hsa-miR-6781-5p, hsa-miR-6783-5p, hsa-miR-6785-5p, hsa-miR-6786-3p, hsa-miR-6791-3p, hsa-miR-6792-3p, hsa-miR-6794-3p, hsa-miR-6797-5p, hsa-miR-6799-3p, hsa-miR-6799-5p, hsa-miR-6803-5p, hsa-miR-6805-3p, hsa-miR-6808-5p, hsa-miR-6809-3p, hsa-miR-6811-3p, hsa-miR-6811-5p, hsa-miR-6814-5p, hsa-miR-6815-3p, hsa-miR-6817-3p,
hsa-miR-6829-3p, hsa-miR-6832-5p, hsa-miR-6833-3p, hsa-miR-6835-5p, hsa-miR-6836-3p, hsa-miR-6836-5p, hsa-miR-6839-3p, hsa-miR-6839-5p, hsa-miR-6841-3p, hsa-miR-6842-5p, hsa-miR-6845-3p, hsa-miR-6847-3p, hsa-miR-6849-3p, hsa-miR-6851-5p, hsa-miR-6855-5p, hsa-miR-6858-3p, hsa-miR-6867-5p, hsa-miR-6871-5p, hsa-miR-6872-3p, hsa-miR-6873-3p, hsa-miR-6873-5p, hsa-miR-6874-5p, hsa-miR-6878-5p, hsa-miR-6880-5p, hsa-miR-6881-3p,
hsa-miR-6883-5p, hsa-miR-6884-5p, hsa-miR-6890-3p, hsa-miR-6890-5p, hsa-miR-6892-3p, hsa-miR-6893-3p, hsa-miR-6893-5p, hsa-miR-6894-3p, hsa-miR-7-5p, hsa-miR-7106-5p, hsa-miR-711, hsa-miR-7110-3p, hsa-miR-7110-5p, hsa-miR-7111-3p, hsa-miR-7112-5p, hsa-miR-7113-3p, hsa-miR-7152-3p, hsa-miR-7162-3p, hsa-miR-744-3p, hsa-miR-744-5p, hsa-miR-766-3p, hsa-miR-767-5p, hsa-miR-769-3p, hsa-miR-7703, hsa-miR-7851-3p,
hsa-miR-7976, hsa-miR-7977, hsa-miR-8060, hsa-miR-8063, hsa-miR-8064, hsa-miR-8069, hsa-miR-8070, hsa-miR-8072, hsa-miR-8073, hsa-miR-8079, hsa-miR-8085, hsa-miR-8485, hsa-miR-874-3p, hsa-miR-875-3p, hsa-miR-877-3p, hsa-miR-891a-3p, hsa-miR-9-5p, hsa-miR-92a-3p, hsa-miR-92b-3p, hsa-miR-93-3p, hsa-miR-93-5p, hsa-miR-939-3p, hsa-miR-940, hsa-miR-9500, hsa-miR-98-5p
